US9156852, 1
Homo sapiens, Probes & Drugs

Targets (5):
- BRAF (B-Raf proto-oncogene, serine/threonine kinase): biochemical pActivity 7.29
- DDR1 (discoidin domain receptor tyrosine kinase 1): biochemical pActivity 8.7
- RAF1 (Raf-1 proto-oncogene, serine/threonine kinase): biochemical pActivity 7.64
- DDR2 (discoidin domain receptor tyrosine kinase 2): biochemical pActivity 8.3
- CSF1R (colony stimulating factor 1 receptor): biochemical pActivity 9.0
